GDPGP1
Homo sapiens, miEAA, miRTarBase mature

microRNAs (38):
- hsa-miR-122b-3p
- hsa-miR-21-3p
- hsa-miR-2113
- hsa-miR-302c-5p
- hsa-miR-3130-3p
- hsa-miR-3689d
- hsa-miR-377-3p
- hsa-miR-377-5p
- hsa-miR-411-5p
- hsa-miR-4537
- hsa-miR-455-3p
- hsa-miR-4735-5p
- hsa-miR-4775
- hsa-miR-483-3p
- hsa-miR-5010-3p
- hsa-miR-508-3p
- hsa-miR-5186
- hsa-miR-520g-5p
- hsa-miR-548ac
- hsa-miR-548bb-3p
- hsa-miR-548d-3p
- hsa-miR-548h-3p
- hsa-miR-548z
- hsa-miR-552-5p
- hsa-miR-590-3p
- hsa-miR-603
- hsa-miR-6086
- hsa-miR-6134
- hsa-miR-6499-3p
- hsa-miR-6516-5p
- hsa-miR-652-5p
- hsa-miR-6773-3p
- hsa-miR-6832-5p
- hsa-miR-6851-5p
- hsa-miR-6880-5p
- hsa-miR-767-5p
- hsa-miR-7847-3p
- hsa-miR-8485
